Organism: Mus musculus
Source: Enrichr library MGI Mammalian Phenotype 2017
Set type: genes associated with a phenotype

Genes (23):
Ahr Apex1 Bcl6 Chd2 Clu Dmd Gja1 Il2 Map3k1 mt-Co1 Nckap1l Ppara Ppia Zfp36 Serpine1 Sgca Slc2a4 Socs1 Tax1bp1 Tlr3 Uvrag Wrn Xcl1

Gene set: MP:0001853 heart inflammation
